GO0072546 er membrane protein complex
Mus musculus, miEAA, miRWalk GO mature

microRNAs (6):
mmu-miR-340-5p, mmu-miR-136-5p, mmu-miR-362-5p, mmu-miR-24-3p, mmu-miR-34b-5p, mmu-miR-149-5p
